Organism: Homo sapiens
Source: miEAA, GO Annotations indirect mature (part 1 of 2)

microRNAs (1959):
hsa-miR-640, hsa-miR-671-5p, hsa-miR-3679-5p, hsa-miR-548ab, hsa-miR-3918, hsa-miR-329-3p, hsa-miR-548c-3p, hsa-miR-4789-5p, hsa-miR-3167, hsa-miR-548am-3p, hsa-miR-6715b-3p, hsa-miR-3646, hsa-miR-3682-5p, hsa-miR-125a-3p, hsa-miR-3922-5p, hsa-miR-4498, hsa-miR-3123, hsa-miR-5591-3p, hsa-miR-6793-5p, hsa-miR-6764-5p, hsa-miR-4772-5p, hsa-miR-431-5p, hsa-miR-3941, hsa-miR-5689, hsa-miR-4492,
hsa-miR-4731-3p, hsa-miR-3677-5p, hsa-miR-3135b, hsa-miR-6131, hsa-miR-548as-3p, hsa-miR-4432, hsa-miR-5193, hsa-miR-3147, hsa-miR-7113-3p, hsa-miR-5588-3p, hsa-miR-4670-5p, hsa-miR-6784-5p, hsa-miR-619-5p, hsa-miR-4727-3p, hsa-miR-4761-5p, hsa-miR-543, hsa-miR-6818-3p, hsa-miR-182-3p, hsa-miR-24-3p, hsa-miR-3183, hsa-miR-6825-5p, hsa-miR-4284, hsa-miR-6812-3p, hsa-miR-4759, hsa-miR-28-3p,
hsa-miR-133b, hsa-miR-3681-5p, hsa-miR-3689b-5p, hsa-miR-5189-3p, hsa-miR-618, hsa-miR-4438, hsa-miR-6736-5p, hsa-miR-6870-5p, hsa-miR-5692a, hsa-miR-1248, hsa-miR-8081, hsa-miR-518c-5p, hsa-miR-1258, hsa-miR-3160-5p, hsa-miR-4796-3p, hsa-miR-6827-5p, hsa-miR-17-5p, hsa-miR-449b-3p, hsa-miR-1193, hsa-miR-4427, hsa-miR-378a-3p, hsa-miR-1323, hsa-miR-99a-3p, hsa-miR-3148, hsa-miR-6875-3p,
hsa-miR-767-5p, hsa-miR-373-5p, hsa-miR-6878-5p, hsa-miR-767-3p, hsa-miR-641, hsa-miR-6746-3p, hsa-miR-5579-5p, hsa-miR-4457, hsa-miR-628-5p, hsa-miR-6809-3p, hsa-miR-16-1-3p, hsa-miR-548t-3p, hsa-miR-5088-5p, hsa-miR-3122, hsa-miR-4288, hsa-miR-452-5p, hsa-let-7g-5p, hsa-miR-499b-3p, hsa-miR-4662a-5p, hsa-miR-3683, hsa-miR-454-5p, hsa-miR-598-3p, hsa-miR-374a-5p, hsa-miR-4724-3p, hsa-miR-3936,
hsa-miR-4691-3p, hsa-miR-519e-5p, hsa-miR-3199, hsa-miR-19b-2-5p, hsa-miR-4803, hsa-miR-5008-5p, hsa-miR-1225-3p, hsa-miR-4632-5p, hsa-miR-3916, hsa-miR-6765-5p, hsa-miR-5697, hsa-miR-3157-5p, hsa-miR-367-5p, hsa-miR-185-5p, hsa-miR-30d-3p, hsa-miR-1296-5p, hsa-miR-3685, hsa-miR-6841-3p, hsa-miR-548ar-5p, hsa-miR-4756-5p, hsa-miR-3925-5p, hsa-miR-219b-3p, hsa-miR-1307-3p, hsa-miR-466, hsa-miR-369-3p,
hsa-miR-615-3p, hsa-miR-302f, hsa-miR-3140-3p, hsa-miR-519c-3p, hsa-miR-6826-3p, hsa-miR-510-3p, hsa-miR-519d-5p, hsa-miR-3681-3p, hsa-miR-1913, hsa-miR-200b-3p, hsa-miR-218-2-3p, hsa-miR-2861, hsa-miR-3928-5p, hsa-miR-6507-3p, hsa-miR-6843-3p, hsa-miR-6514-5p, hsa-miR-3614-5p, hsa-miR-4787-5p, hsa-miR-4299, hsa-miR-6825-3p, hsa-miR-1321, hsa-miR-370-5p, hsa-miR-374b-3p, hsa-miR-1281, hsa-miR-4652-3p,
hsa-miR-7157-3p, hsa-miR-4712-3p, hsa-miR-3165, hsa-miR-6889-5p, hsa-miR-6747-3p, hsa-miR-216b-3p, hsa-miR-2276-3p, hsa-miR-574-5p, hsa-miR-519b-3p, hsa-miR-4700-5p, hsa-miR-5047, hsa-miR-4493, hsa-miR-6838-3p, hsa-miR-99a-5p, hsa-miR-6787-5p, hsa-miR-656-3p, hsa-miR-760, hsa-miR-4520-3p, hsa-miR-6806-5p, hsa-miR-4670-3p, hsa-miR-511-3p, hsa-miR-6789-5p, hsa-miR-548ar-3p, hsa-miR-30e-3p, hsa-miR-593-5p,
hsa-miR-27b-5p, hsa-miR-6747-5p, hsa-miR-7-2-3p, hsa-miR-4691-5p, hsa-miR-3163, hsa-miR-6886-3p, hsa-miR-6513-5p, hsa-miR-8061, hsa-miR-16-5p, hsa-miR-8083, hsa-miR-4647, hsa-miR-4251, hsa-miR-4313, hsa-miR-4437, hsa-miR-7515, hsa-miR-6840-3p, hsa-miR-3194-3p, hsa-miR-486-3p, hsa-miR-101-5p, hsa-miR-4672, hsa-miR-670-5p, hsa-miR-3910, hsa-miR-6894-5p, hsa-miR-6884-5p, hsa-miR-329-5p,
hsa-miR-548c-5p, hsa-miR-190a-5p, hsa-miR-186-5p, hsa-miR-6824-5p, hsa-miR-631, hsa-miR-938, hsa-miR-557, hsa-miR-142-5p, hsa-miR-1915-3p, hsa-miR-584-5p, hsa-miR-4656, hsa-miR-138-1-3p, hsa-miR-4802-5p, hsa-miR-8056, hsa-miR-130b-3p, hsa-miR-552-5p, hsa-miR-7853-5p, hsa-miR-3164, hsa-miR-4501, hsa-miR-4517, hsa-miR-6077, hsa-miR-4763-3p, hsa-miR-5698, hsa-miR-1272, hsa-miR-6748-3p,
hsa-miR-3184-5p, hsa-miR-6865-5p, hsa-miR-4489, hsa-miR-4778-5p, hsa-miR-5194, hsa-miR-5197-5p, hsa-miR-4654, hsa-miR-190b-5p, hsa-miR-593-3p, hsa-miR-1275, hsa-miR-381-3p, hsa-miR-4265, hsa-miR-6771-3p, hsa-miR-4751, hsa-miR-425-3p, hsa-miR-937-5p, hsa-miR-6790-5p, hsa-miR-1289, hsa-miR-5011-5p, hsa-miR-6893-5p, hsa-miR-6816-5p, hsa-miR-497-3p, hsa-miR-6766-5p, hsa-miR-214-5p, hsa-miR-624-5p,
hsa-miR-6808-5p, hsa-miR-4661-3p, hsa-miR-206, hsa-miR-491-3p, hsa-miR-6879-3p, hsa-miR-3189-5p, hsa-miR-6796-3p, hsa-miR-4793-3p, hsa-miR-6870-3p, hsa-miR-7109-5p, hsa-miR-129-1-3p, hsa-miR-584-3p, hsa-miR-4540, hsa-miR-4423-3p, hsa-miR-1914-3p, hsa-miR-3670, hsa-miR-4536-5p, hsa-miR-449b-5p, hsa-miR-183-3p, hsa-miR-367-3p, hsa-miR-4728-3p, hsa-miR-3675-3p, hsa-miR-4466, hsa-miR-6076, hsa-miR-6895-3p,
hsa-miR-129-5p, hsa-miR-1285-5p, hsa-miR-3658, hsa-miR-761, hsa-miR-4660, hsa-miR-4677-5p, hsa-miR-433-3p, hsa-miR-340-5p, hsa-miR-1293, hsa-miR-3691-3p, hsa-miR-4694-3p, hsa-miR-451b, hsa-miR-137-3p, hsa-miR-4523, hsa-miR-432-5p, hsa-miR-33b-5p, hsa-miR-1262, hsa-miR-520h, hsa-miR-376b-5p, hsa-miR-653-3p, hsa-miR-3650, hsa-miR-29a-3p, hsa-miR-6830-3p, hsa-miR-4464, hsa-miR-541-5p,
hsa-miR-6876-3p, hsa-miR-122-5p, hsa-miR-26b-5p, hsa-miR-8060, hsa-miR-658, hsa-miR-4508, hsa-miR-6806-3p, hsa-miR-507, hsa-miR-4458, hsa-miR-211-5p, hsa-miR-6752-5p, hsa-miR-4786-5p, hsa-miR-4665-5p, hsa-miR-762, hsa-miR-6510-5p, hsa-miR-183-5p, hsa-miR-942-5p, hsa-miR-7154-3p, hsa-miR-4760-3p, hsa-miR-1301-5p, hsa-miR-548aw, hsa-miR-2116-3p, hsa-miR-8079, hsa-miR-1908-5p, hsa-miR-4266,
hsa-miR-200a-3p, hsa-miR-3201, hsa-miR-3940-3p, hsa-miR-449c-5p, hsa-miR-8065, hsa-miR-486-5p, hsa-miR-4275, hsa-miR-342-3p, hsa-miR-147a, hsa-miR-6814-5p, hsa-miR-6856-5p, hsa-miR-151b, hsa-miR-18a-5p, hsa-miR-4258, hsa-miR-6821-5p, hsa-miR-3138, hsa-miR-3170, hsa-miR-4667-5p, hsa-miR-6758-5p, hsa-miR-302d-3p, hsa-miR-744-5p, hsa-miR-5093, hsa-miR-4701-5p, hsa-miR-1299, hsa-miR-134-5p,
hsa-miR-6768-5p, hsa-miR-144-3p, hsa-miR-7162-3p, hsa-miR-876-5p, hsa-miR-4789-3p, hsa-miR-4429, hsa-miR-4483, hsa-miR-4653-3p, hsa-miR-6744-5p, hsa-miR-92b-3p, hsa-miR-4765, hsa-miR-18a-3p, hsa-miR-6872-3p, hsa-miR-6791-3p, hsa-miR-197-5p, hsa-miR-3129-3p, hsa-miR-620, hsa-miR-527, hsa-miR-4753-5p, hsa-miR-6810-3p, hsa-miR-7974, hsa-miR-410-3p, hsa-miR-5001-5p, hsa-miR-4744, hsa-miR-451a,
hsa-miR-6892-3p, hsa-miR-133a-3p, hsa-miR-5587-5p, hsa-miR-7114-3p, hsa-miR-525-5p, hsa-miR-6742-3p, hsa-miR-502-3p, hsa-miR-1185-1-3p, hsa-miR-3151-5p, hsa-let-7f-2-3p, hsa-miR-6731-3p, hsa-miR-370-3p, hsa-miR-4745-3p, hsa-miR-3189-3p, hsa-miR-6847-5p, hsa-miR-6879-5p, hsa-miR-328-3p, hsa-miR-6832-5p, hsa-miR-4422, hsa-miR-335-5p, hsa-miR-629-5p, hsa-miR-5006-3p, hsa-miR-4516, hsa-miR-450b-3p, hsa-miR-3688-5p,
hsa-miR-500a-3p, hsa-miR-7159-3p, hsa-miR-3179, hsa-miR-3150b-5p, hsa-miR-483-3p, hsa-miR-4512, hsa-let-7c-3p, hsa-miR-4632-3p, hsa-miR-6839-3p, hsa-miR-29b-2-5p, hsa-miR-96-5p, hsa-miR-5100, hsa-miR-6894-3p, hsa-miR-646, hsa-miR-3153, hsa-miR-510-5p, hsa-miR-6842-3p, hsa-let-7f-1-3p, hsa-miR-128-3p, hsa-miR-6889-3p, hsa-miR-378h, hsa-miR-548at-3p, hsa-miR-505-5p, hsa-miR-5685, hsa-miR-4649-3p,
hsa-miR-3938, hsa-miR-3680-3p, hsa-miR-3937, hsa-miR-6868-3p, hsa-miR-4286, hsa-miR-6805-3p, hsa-miR-613, hsa-miR-1301-3p, hsa-miR-214-3p, hsa-miR-4446-5p, hsa-miR-151a-5p, hsa-miR-6803-5p, hsa-miR-2053, hsa-miR-6809-5p, hsa-miR-4487, hsa-miR-6129, hsa-miR-1295b-5p, hsa-miR-4296, hsa-miR-6858-3p, hsa-miR-1244, hsa-miR-2467-3p, hsa-miR-4687-5p, hsa-miR-4326, hsa-miR-6882-5p, hsa-miR-1197,
hsa-miR-7106-5p, hsa-miR-3155b, hsa-miR-664b-3p, hsa-miR-379-5p, hsa-miR-4770, hsa-miR-936, hsa-miR-5690, hsa-miR-520c-3p, hsa-miR-1236-3p, hsa-miR-612, hsa-miR-376c-5p, hsa-miR-6499-3p, hsa-miR-382-3p, hsa-miR-1273c, hsa-miR-6762-5p, hsa-miR-532-5p, hsa-miR-6797-3p, hsa-miR-3677-3p, hsa-miR-6722-5p, hsa-miR-4645-5p, hsa-miR-4726-3p, hsa-miR-6855-5p, hsa-miR-1227-3p, hsa-miR-194-5p, hsa-miR-588,
hsa-miR-34c-3p, hsa-miR-142-3p, hsa-miR-4524b-3p, hsa-miR-548ax, hsa-miR-3177-5p, hsa-miR-411-5p, hsa-miR-126-3p, hsa-miR-490-5p, hsa-miR-4791, hsa-miR-320c, hsa-miR-335-3p, hsa-miR-1322, hsa-miR-3927-3p, hsa-miR-758-3p, hsa-miR-8055, hsa-miR-125a-5p, hsa-miR-106a-5p, hsa-miR-4678, hsa-miR-6717-5p, hsa-miR-3672, hsa-miR-3143, hsa-miR-5091, hsa-miR-1305, hsa-miR-5687, hsa-miR-2115-5p,
hsa-miR-6500-5p, hsa-miR-6891-3p, hsa-miR-4675, hsa-miR-143-5p, hsa-miR-4766-5p, hsa-miR-8084, hsa-miR-325, hsa-miR-3663-3p, hsa-miR-3064-5p, hsa-miR-3934-5p, hsa-miR-8082, hsa-miR-3617-5p, hsa-miR-139-5p, hsa-miR-6732-3p, hsa-miR-223-5p, hsa-miR-19b-1-5p, hsa-miR-6788-5p, hsa-miR-340-3p, hsa-miR-580-3p, hsa-miR-6765-3p, hsa-miR-181c-5p, hsa-miR-1247-3p, hsa-miR-198, hsa-miR-548u, hsa-miR-4500,
hsa-miR-3145-5p, hsa-miR-8085, hsa-miR-3150a-3p, hsa-miR-6499-5p, hsa-miR-1183, hsa-miR-548m, hsa-miR-3978, hsa-miR-570-3p, hsa-miR-766-3p, hsa-miR-6509-5p, hsa-miR-200c-3p, hsa-miR-4273, hsa-miR-4526, hsa-miR-627-3p, hsa-miR-6878-3p, hsa-miR-548ad-5p, hsa-miR-520d-3p, hsa-miR-582-5p, hsa-miR-4470, hsa-miR-6773-5p, hsa-miR-5010-3p, hsa-miR-5585-5p, hsa-miR-4452, hsa-miR-196b-5p, hsa-miR-6726-5p,
hsa-miR-6760-3p, hsa-miR-4270, hsa-miR-6845-3p, hsa-miR-4774-3p, hsa-miR-378e, hsa-miR-219a-5p, hsa-miR-1304-3p, hsa-miR-199a-3p, hsa-miR-4646-5p, hsa-miR-4669, hsa-miR-6734-5p, hsa-miR-6795-3p, hsa-miR-6800-3p, hsa-miR-502-5p, hsa-miR-4644, hsa-miR-8059, hsa-miR-1229-5p, hsa-miR-3620-3p, hsa-miR-1909-5p, hsa-miR-6849-3p, hsa-miR-769-3p, hsa-miR-708-5p, hsa-miR-7848-3p, hsa-miR-490-3p, hsa-miR-4768-5p,
hsa-miR-4734, hsa-miR-320d, hsa-miR-4648, hsa-miR-4725-3p, hsa-miR-132-5p, hsa-miR-548g-3p, hsa-miR-5007-3p, hsa-miR-26b-3p, hsa-miR-7851-3p, hsa-miR-4683, hsa-miR-1302, hsa-miR-548p, hsa-miR-30b-5p, hsa-miR-3616-5p, hsa-miR-3659, hsa-miR-3120-3p, hsa-miR-496, hsa-miR-5694, hsa-miR-10b-5p, hsa-miR-939-3p, hsa-miR-548az-5p, hsa-miR-1271-3p, hsa-miR-7845-5p, hsa-miR-8485, hsa-miR-27b-3p,
hsa-miR-19b-3p, hsa-miR-3175, hsa-miR-516a-3p, hsa-miR-4520-2-3p, hsa-miR-4795-5p, hsa-miR-196a-5p, hsa-miR-153-3p, hsa-miR-6857-5p, hsa-miR-320e, hsa-miR-493-5p, hsa-miR-4293, hsa-miR-582-3p, hsa-miR-567, hsa-miR-425-5p, hsa-miR-548ap-3p, hsa-miR-637, hsa-miR-648, hsa-miR-5581-3p, hsa-miR-1255a, hsa-miR-19a-5p, hsa-miR-6815-5p, hsa-miR-764, hsa-miR-92a-3p, hsa-miR-759, hsa-miR-93-5p,
hsa-miR-3529-5p, hsa-miR-3124-3p, hsa-miR-6079, hsa-miR-6127, hsa-miR-1825, hsa-miR-548ay-5p, hsa-miR-6782-5p, hsa-miR-509-5p, hsa-miR-1233-3p, hsa-miR-3621, hsa-miR-342-5p, hsa-miR-6779-3p, hsa-miR-337-3p, hsa-miR-3142, hsa-miR-6840-5p, hsa-miR-1292-3p, hsa-miR-218-5p, hsa-miR-573, hsa-miR-1234-3p, hsa-miR-5787, hsa-miR-7976, hsa-miR-346, hsa-miR-4529-5p, hsa-miR-4696, hsa-miR-5692b,
hsa-miR-302b-5p, hsa-miR-193b-3p, hsa-miR-940, hsa-miR-6715a-3p, hsa-miR-3192-5p, hsa-miR-744-3p, hsa-miR-4428, hsa-miR-7113-5p, hsa-miR-7158-3p, hsa-miR-4639-3p, hsa-miR-302a-3p, hsa-miR-1226-5p, hsa-miR-4715-3p, hsa-miR-365b-5p, hsa-miR-6085, hsa-miR-3679-3p, hsa-miR-887-5p, hsa-miR-501-3p, hsa-miR-181d-3p, hsa-miR-378a-5p, hsa-miR-5584-3p, hsa-miR-7161-5p, hsa-miR-1203, hsa-miR-6888-3p, hsa-miR-3129-5p,
hsa-miR-6757-5p, hsa-miR-609, hsa-miR-4713-5p, hsa-miR-3667-3p, hsa-miR-6511b-5p, hsa-miR-890, hsa-miR-4798-3p, hsa-miR-4307, hsa-miR-4726-5p, hsa-miR-1298-3p, hsa-miR-6881-5p, hsa-miR-6828-5p, hsa-miR-3622b-3p, hsa-miR-578, hsa-miR-4306, hsa-miR-4449, hsa-miR-197-3p, hsa-miR-6514-3p, hsa-let-7d-5p, hsa-miR-1224-3p, hsa-miR-1185-2-3p, hsa-miR-30b-3p, hsa-miR-541-3p, hsa-miR-378i, hsa-miR-765,
hsa-miR-7153-5p, hsa-miR-3606-5p, hsa-miR-516b-5p, hsa-miR-372-5p, hsa-miR-6811-3p, hsa-miR-652-3p, hsa-miR-1285-3p, hsa-miR-3686, hsa-miR-3609, hsa-miR-636, hsa-miR-7112-3p, hsa-miR-4269, hsa-miR-6861-5p, hsa-miR-6750-3p, hsa-miR-6792-5p, hsa-miR-363-5p, hsa-miR-4716-5p, hsa-miR-7703, hsa-miR-1324, hsa-miR-577, hsa-miR-4425, hsa-miR-6846-3p, hsa-miR-3666, hsa-miR-642a-5p, hsa-miR-6724-5p,
hsa-miR-1296-3p, hsa-miR-148a-5p, hsa-miR-8062, hsa-miR-3126-5p, hsa-miR-5571-3p, hsa-miR-6769b-5p, hsa-miR-7150, hsa-miR-4768-3p, hsa-miR-3173-5p, hsa-miR-8068, hsa-miR-548x-3p, hsa-miR-454-3p, hsa-miR-4790-3p, hsa-miR-1245b-3p, hsa-miR-6134, hsa-miR-3928-3p, hsa-miR-5583-5p, hsa-miR-6729-3p, hsa-miR-4491, hsa-miR-302c-5p, hsa-miR-128-1-5p, hsa-miR-4747-5p, hsa-miR-25-5p, hsa-miR-548f-5p, hsa-miR-153-5p,
hsa-miR-4254, hsa-miR-5699-5p, hsa-miR-6800-5p, hsa-miR-3622a-3p, hsa-miR-4256, hsa-miR-627-5p, hsa-miR-4804-3p, hsa-miR-4651, hsa-miR-4739, hsa-miR-21-5p, hsa-miR-6873-3p, hsa-miR-548ah-3p, hsa-miR-6804-3p, hsa-miR-3156-5p, hsa-miR-1184, hsa-miR-221-5p, hsa-miR-5010-5p, hsa-miR-6831-5p, hsa-miR-4279, hsa-miR-6829-3p, hsa-miR-4771, hsa-miR-4506, hsa-miR-146a-5p, hsa-miR-574-3p, hsa-miR-548ak,
hsa-miR-499a-3p, hsa-miR-657, hsa-miR-600, hsa-miR-548o-5p, hsa-miR-8066, hsa-miR-208b-5p, hsa-miR-548h-5p, hsa-miR-3619-5p, hsa-miR-4433a-3p, hsa-miR-5703, hsa-miR-3187-3p, hsa-miR-6838-5p, hsa-miR-873-3p, hsa-miR-4649-5p, hsa-miR-8089, hsa-miR-889-5p, hsa-miR-296-5p, hsa-miR-4298, hsa-miR-320b, hsa-miR-1277-5p, hsa-miR-3159, hsa-miR-2277-3p, hsa-miR-4740-3p, hsa-miR-558, hsa-miR-3162-5p,
hsa-miR-4478, hsa-miR-3664-3p, hsa-miR-4720-5p, hsa-miR-1538, hsa-miR-371b-5p, hsa-miR-6826-5p, hsa-miR-4781-3p, hsa-miR-6854-3p, hsa-miR-4749-5p, hsa-miR-6766-3p, hsa-miR-3924, hsa-miR-101-3p, hsa-miR-7159-5p, hsa-miR-324-5p, hsa-miR-548av-3p, hsa-miR-136-5p, hsa-miR-452-3p, hsa-miR-6759-5p, hsa-miR-4732-3p, hsa-miR-6890-5p, hsa-miR-3689a-3p, hsa-miR-514b-5p, hsa-miR-202-5p, hsa-miR-592, hsa-miR-5681a,
hsa-miR-3689e, hsa-miR-6854-5p, hsa-miR-297, hsa-miR-8075, hsa-miR-1178-5p, hsa-miR-542-5p, hsa-miR-4329, hsa-miR-219a-1-3p, hsa-miR-1236-5p, hsa-miR-3614-3p, hsa-miR-194-3p, hsa-miR-548ay-3p, hsa-miR-4522, hsa-miR-4453, hsa-miR-6797-5p, hsa-miR-508-5p, hsa-miR-187-5p, hsa-miR-3663-5p, hsa-miR-1295b-3p, hsa-miR-4271, hsa-miR-4297, hsa-miR-520e-3p, hsa-miR-450b-5p, hsa-miR-1229-3p, hsa-miR-1261,
hsa-miR-877-3p, hsa-miR-4795-3p, hsa-miR-568, hsa-miR-3926, hsa-miR-548bb-3p, hsa-miR-145-3p, hsa-miR-4664-5p, hsa-miR-892c-5p, hsa-miR-877-5p, hsa-miR-374a-3p, hsa-miR-216a-3p, hsa-miR-4290, hsa-miR-6827-3p, hsa-miR-3529-3p, hsa-miR-7156-3p, hsa-miR-4695-5p, hsa-miR-6836-3p, hsa-miR-6743-5p, hsa-miR-503-5p, hsa-miR-103a-3p, hsa-miR-548au-5p, hsa-miR-4705, hsa-miR-4468, hsa-miR-4730, hsa-miR-6735-3p,
hsa-miR-3146, hsa-miR-6796-5p, hsa-miR-380-3p, hsa-miR-629-3p, hsa-miR-5004-5p, hsa-miR-4658, hsa-miR-6835-5p, hsa-miR-5589-5p, hsa-miR-205-5p, hsa-miR-548ae-5p, hsa-miR-4706, hsa-miR-6770-5p, hsa-miR-548ad-3p, hsa-miR-500b-5p, hsa-miR-561-5p, hsa-miR-520b-3p, hsa-miR-2681-3p, hsa-miR-6741-3p, hsa-miR-550b-3p, hsa-miR-4758-3p, hsa-miR-6773-3p, hsa-miR-5094, hsa-miR-7114-5p, hsa-miR-1228-3p, hsa-miR-5197-3p,
hsa-miR-6730-3p, hsa-miR-5582-5p, hsa-miR-675-5p, hsa-miR-935, hsa-miR-6863, hsa-miR-607, hsa-miR-18b-5p, hsa-miR-15b-5p, hsa-miR-6737-3p, hsa-miR-670-3p, hsa-miR-378d, hsa-miR-5571-5p, hsa-miR-625-5p, hsa-miR-3651, hsa-miR-3184-3p, hsa-miR-5003-3p, hsa-miR-548j-5p, hsa-miR-3158-5p, hsa-miR-302c-3p, hsa-miR-23a-5p, hsa-miR-595, hsa-miR-23a-3p, hsa-miR-429, hsa-miR-6722-3p, hsa-miR-647,
hsa-miR-96-3p, hsa-miR-3664-5p, hsa-miR-4746-5p, hsa-miR-4471, hsa-miR-384, hsa-miR-363-3p, hsa-miR-6090, hsa-miR-504-5p, hsa-miR-579-3p, hsa-miR-4300, hsa-miR-4485-5p, hsa-miR-550b-2-5p, hsa-miR-4687-3p, hsa-miR-655-5p, hsa-miR-27a-5p, hsa-miR-2355-5p, hsa-miR-3680-5p, hsa-miR-155-5p, hsa-miR-4316, hsa-miR-455-3p, hsa-miR-548an, hsa-miR-3611, hsa-miR-133a-5p, hsa-miR-1200, hsa-miR-6753-3p,
hsa-miR-4722-3p, hsa-miR-6887-3p, hsa-miR-208a-5p, hsa-miR-4640-3p, hsa-miR-7-5p, hsa-miR-6500-3p, hsa-miR-4426, hsa-miR-4451, hsa-miR-4633-5p, hsa-let-7i-5p, hsa-miR-361-5p, hsa-miR-6721-5p, hsa-miR-3155a, hsa-miR-8053, hsa-miR-6505-5p, hsa-miR-132-3p, hsa-miR-150-5p, hsa-miR-3667-5p, hsa-miR-30c-5p, hsa-miR-1180-3p, hsa-miR-6126, hsa-miR-8052, hsa-miR-4460, hsa-miR-3974, hsa-miR-3196,
hsa-miR-5581-5p, hsa-miR-548aj-3p, hsa-miR-135a-5p, hsa-miR-204-3p, hsa-miR-6783-5p, hsa-miR-5696, hsa-miR-939-5p, hsa-miR-6811-5p, hsa-miR-338-3p, hsa-miR-662, hsa-miR-4445-5p, hsa-miR-6804-5p, hsa-miR-6867-3p, hsa-miR-221-3p, hsa-miR-1914-5p, hsa-miR-23b-5p, hsa-miR-4666a-5p, hsa-miR-555, hsa-miR-553, hsa-miR-222-3p, hsa-miR-4263, hsa-miR-548k, hsa-miR-548ao-5p, hsa-miR-513c-5p, hsa-miR-4653-5p

microRNA set: endosome (GO:0005768)
